# coiled sperm flagellum

Organism: Mus musculus (genes given as human orthologs)
Source: Harmonizome dataset MPO Gene-Phenotype Associations
Set type: phenotype
Association: gene-phenotype associations from phenotyping studies of knockout mice
Measurement: association by various assays depending on phenotype

abnormal twisting of the sperm flagellum into coils or spirals (Mammalian Phenotype Ontology, MP_0009238)

Genes (18):
- GOPC (golgi associated PDZ and coiled-coil motif containing)
- AHR (aryl hydrocarbon receptor)
- AKAP4 (A-kinase anchoring protein 4)
- EGR4 (early growth response 4)
- RXRB (retinoid X receptor beta)
- ING2 (inhibitor of growth family member 2)
- FOXN1 (forkhead box N1)
- PMS2 (PMS1 homolog 2, mismatch repair system component)
- KRT19 (keratin 19)
- DPY19L2 (dpy-19 like 2)
- SPACA1 (sperm acrosome associated 1)
- LRP8 (LDL receptor related protein 8)
- ODF1 (outer dense fiber of sperm tails 1)
- PRSS21 (serine protease 21)
- TNP1 (transition protein 1)
- TTLL5 (tubulin tyrosine ligase like 5)
- ZPBP (zona pellucida binding protein)
- PLA2G3 (phospholipase A2 group III)

Link: http://www.informatics.jax.org/searches/Phat.cgi?id=MP:0009238
